microRNA set: trans-synaptic signaling by BDNF, modulating synaptic transmission (GO:0099183)
Species: Mus musculus
Database: miEAA, GO Annotations indirect mature

microRNAs (22):
mmu-let-7d-5p, mmu-miR-124-3p, mmu-miR-124-5p, mmu-miR-149-5p, mmu-miR-181a-5p, mmu-miR-1a-3p, mmu-miR-204-5p, mmu-miR-206-3p, mmu-miR-223-3p, mmu-miR-30a-5p, mmu-miR-30d-5p, mmu-miR-324-3p, mmu-miR-340-5p, mmu-miR-343, mmu-miR-3473c, mmu-miR-34b-5p, mmu-miR-381-3p, mmu-miR-452-5p, mmu-miR-495-3p, mmu-miR-5101, mmu-miR-7b-5p, mmu-miR-9-5p
